Transcription factor: USF1 (upstream transcription factor 1) (part 4 of 4)
Species: Homo sapiens
Database: TFLink, small- and large-scale evidence

Targets, continued:
SIM1, ACAP1, ADAP1, GPM6B, SFXN4, SFSWAP, HIVEP2, THBS3, ADCY3, AKNA, BCL11B, TNNT2, ANK3, IRS4, PRLHR, TMEM108, OGFOD3, TDRD9, CDK5R2, VWCE, NDUFS6, FAM47E, SHOX2, CRYGN, SIKE1,
LRRK1, TMEM132A, TM2D3, UBN1, MPZL1, RPAP3, SPICE1, UGT2A3, LRRC3, RPL10, MYBPC2, MMUT, SLC19A2, CERS2, TBCK, SPDL1, DLEC1, EIF1AX, ATOSA, TMC5, PRX, MPP3, CNTD1, RPL15, PROSER2,
PTPN12, CTDSP2, EML3, MZF1, MARCHF3, MLLT10, ATP2B1, ANO7, AAMDC, HERC6, IL7, LCN2, ULBP2, PSME1, LRP2, CEP131, IZUMO2, SPATA7, RCN3, TFIP11, CNNM3, SAMD15, NEDD1, IKZF2, POU4F1,
TENT5D, VPS45, COL14A1, P4HB, USP26, GRHL1, ODAD3, THAP7, CTNNA1, BICDL2, PLEKHJ1, KRTAP5-9, TREH, KIAA1549, PIP4K2C, SLC25A31, BUD13, OPN3, LIX1L, GMNN, CORO1A, METTL14, RPRD2, EVL, TNS1,
JOSD2, BORCS7, APBA1, SYNJ2BP-COX16, CCDC127, HTT, GUF1, AMACR, TNKS, ARHGAP9, LAD1, RAB10, XRCC3, CBY1, GREM1, ACAD11, MAPK3, IL17RA, TRBV7-6, KLK2, CACNA1B, SFN, BTN3A2, C16orf86, NDUFB5,
BBS12, PHF12, ZW10, VSIG10, TEX30, SERINC3, SERPINA9, MRPL38, MRPL44, DNAAF9, CDV3, PSMD7, GLT8D2, CCDC28A, SSTR5, ANKRD10, LAS1L, PRELID3A, SMIM1, ZNF428, ITIH1, TIMM23, PSG1, TUT1, GOLGA8B,
RPS19BP1, POU6F1, TMEM42, ALAS2, EPM2AIP1, CCDC191, PTBP1, TSKU, ALDH4A1, RPA1, ORC4, SLC35C1, MAT2B, MED11, CDKN2C, UBE2Z, RMND1, KCTD19, SLC4A5, DENND4B, COPZ1, NTNG2, GGT6, CCDC97, EBF1,
PPP1R37, RPS5, C17orf113, RABL6, CHPT1, INTS3, XYLT1, UBA5, ARHGEF1, RAB6A, NLRP2, PARP4, KLHDC8B, TNRC6B, HOMER1, IFT52, RELT, ESYT2, LAMA1, TOB2, PPM1L, ZDHHC13, ACTR5, IQCB1, ACAP2,
SH3RF3, PLXNB1, CCDC39, LBX2, SMG7, GLRA1, AHI1, TMC4, BCL2L2, SIN3A, GAS2L3, TTC13, BCOR, AGAP4, NSUN5, ITGB7, CNNM2, CYP51A1, TRANK1, SMARCC2, BHLHA15, CBX7, CFAP61, DYNC1LI2, SNRNP48,
FYTTD1, ALDH6A1, ZIM2, IFI44L, RAP2A, BCL7B, SLC35H1, TSPO, JOSD1, RSRC1, CDC25A, PRR13, TTC1, PDIA5, RGL1, ACTR1B, EME1, COL19A1, KIAA1217, BNC2, EIF4E, DDIT3, CLMN, SEC13, DLGAP2,
WRNIP1, EPC1, KLHL30, PRIMA1, VPS37C, THAP11, LRRC9, SEC16B, TENM3, SULT1E1, E2F2, DDRGK1, CCDC83, GSG1L, SUMO3, PKIA, NLRP10, CDC27, ENHO, NR1H3, PPP2CB, ARMC1, ALKBH2, HNRNPLL, LHFPL5,
TEDC1, PLPBP, LPIN3, PAK3, LIMD2, BOD1L1, TMEM25, GCHFR, NUDT4, FUT1, RIMKLA, SLC39A7, PALM3, FRMPD1, SEL1L, ZNF625-ZNF20, ZNF619, ANKRA2, SBDS, CAPN3, CTSA, ACSM1, DDX25, CDK15, DIABLO,
RNF185, SEC23B, MAPK7, EN1, IL11RA, LEPR, TENT5B, DEFB1, CTTN, ZBTB21, UFSP2, GPALPP1, S100A6, AFG2B, GGT7, RHPN2, PEPD, DYNC1LI1, GTF3C1, NDUFS5, ENPP3, PANK1, ASCC2, C2orf78, SMIM43,
GRAMD2A, TMEM185B, SNX9, SLC7A14, NDOR1, DYNLT2, GALNTL5, PALM, CXCL8, SMIM12, SLC12A9, PPID, DIP2C, PPT1, USP36, SLC6A15, HDAC2, KRTAP2-3, GATA3, CRACDL, USP42, LAMTOR3, RBSN, ESRP2, PSD4,
CCL22, DHRSX, NAIF1, SNX14, PEX39, TSPAN17, NHP2, MKNK2, PRH1, MTHFD1, FNTB, ZNF441, SEPTIN3, SOX12, SCN3B, NKX2-2, TMEM134, TNNI1, ZNF616, ZNF17, DNAH14, MEST, FBXL9P, TMEM177, FAM219B,
CAMTA1, ILK, WDR91, FHIP2B, S100A4, TBC1D9B, PCDHGB7, HDHD3, LRP6, TMBIM6, IL23R, PPIP5K2, NME9, AMPD3, TAF4B, NCF4, CACNB2, NEUROG3, STAT6, GUCY1B1, STT3A, SLC22A23, CSTB, NAGLU, PGF,
BRD3OS, UBFD1, PTPRG, GJD2, SDK2, ZNHIT1, CDC42EP2, RBM12B, TMEM273, PTPRN2, ETS1, CDC34, ATP6V0C, TMEM87B, STRIP2, VSIG4, MDC1, TMEM161A, SHMT1, IFNB1, RETSAT, ARFGEF2, SEPTIN2, ANKRD13A, MYRF,
ITGB5, PBX4, SLC5A1, TIAM1, TULP2, COMMD3-BMI1, GPR162, EXD3, FITM2, TRIM65, CABLES1, SLC6A12, PAG1, PFKL, SPATA6L, CCDC13, UCKL1, FKBP7, RFK, MSI1, SLC9B2, RPF1, PTPN11, MRPL10, ADCY5,
GTSF1L, ZNF236, DELEC1, UBE2A, ASB8, METTL17, NCLN, NUDT10, TMEM181, IL32, SMC3, RALGPS2, KDM4D, E4F1, NOP53, FOXN4, DNAJC16, SHCBP1, SLC52A3, KLRC4, CR2, RAB5A, CCDC80, MSANTD2, SLC22A4,
CCDC71L, EFNA1, INTS6L, CANT1, MOCS1, TMEM65, SDC4, HMGCL, SLC35B1, GPN2, SDC3, FN3KRP, IFT38, SLC24A3, PDK3, NECTIN3, ATP6V1B1, AMT, COX5A, AP2A1, LFNG, VPS8, ANO9, ARRDC3, RASL12,
LAPTM4A, SNIP1, PLEC, MAF, USP3, DPF3, CNMD, HARS2, AMZ1, OPRL1, KCNAB1, SNRPC, P4HTM, MGAT2, HAUS8, TUBD1, TSNARE1, BAG5, VIPAS39, IGF2R, VWDE, EPC2, RAB36, NOTCH4, ZNF480,
RNF216, CHST9, DLG4, ZNF805, KRTAP4-9, KAT2B, COX5B, TIMM50, TMEM256, GCGR, NOL3, IDUA, IQCH, THAP3, MEF2C, WDR17, TAF1, SULT6B1, BMAL1, ADAM17, FAN1, HOXC11, UTP3, SEC24C, POLR1H,
KLHL29, DPH2, SYS1, GMPS, TAS1R1, TPPP3, GNB2, DOHH, MINK1, HIGD2B, IL18R1, TTC24, LCN6, TXN2, NFS1, MTA1, SNN, COTL1, NRIP3, TYW1B, RAD17, LIMS2, TWNK, NTMT1, DDX1,
KIRREL1, FAHD2B, NUDT4B, ZNF416, AP3D1, FBXO4, RUFY4, BIVM-ERCC5, CTSD, SERPINA3, C5orf24, LIN7C, UVRAG, CDX1, ERMARD, SLC17A3, NECAB1, LYZ, MUCL1, EPS8L1, MED9, BLNK, SPCS1, ANKLE1, MVD,
EXOSC4, UBE2C, SLC14A1, HOXD9, RTF1, ARRB2, SLU7, KLHL35, PRIMPOL, PM20D1, LY96, PAIP1, ERCC1, C18orf21, ZNF674, TMEM72, SHROOM3, UBE2D3, NDUFB2, EIF4E2, POPDC2, FARP2, PRKCG, EBNA1BP2, CCDC42,
PATL2, CPE, NACAD, CNOT10, KMT2B, LEPROT, ING4, CCDC194, KYAT1, ZBTB7B, ANKRD7, JPH4, PUM2, SNRPD1, SHBG, MKRN3, AP2A2, SANBR, TSSK6, CAND1, KIF26A, FAM229B, SSTR2, TLNRD1, A1BG,
MYH11, CCSER1, HOXA11, FAM193B, SLC66A2, C4orf46, COQ5, BMP2, TMEM106A, RPL41, CCDC47, ZNF554, MAGEA12, VPS53, ZCCHC12, PNPLA5, TSHR, APOL3, CFAP91, MAN2C1, AARS1, ZC4H2, SUPT7L, THPO, LCA5,
NUDT18, HAUS3, ECSIT, RAMP1, CNN2, SCAMP5, STK26, NACC1, SMARCD3, ZFP91-CNTF, AQP6, CIAO2B, ERGIC1, TMEM135, SHKBP1, ALDH7A1, BACH1, PSMC4, CTNS, CHPF2, ESCO2, MT-ATP8, CPAP, CHMP2A, KBTBD4,
LPCAT3, SSB, RAB11FIP2, FOSL1, KIF1A, MEIG1, PXYLP1, ILRUN, NRDE2, MAP6D1, FIBP, SH2B3, ALKBH3, ASCC1, KCP, TXLNB, WNT11, TERF2IP, PRKRA, PDGFRB, ZFYVE9, FCRL1, NFKBIZ, CATSPERB, PRDX5,
KLF6, GPATCH2L, TRIM27, RNF126, MED24, FMC1, TEAD4, SPHK1, ZNF133, DRC3, AGL, RAD51, BARX1, ARF4, LHFPL2, NEIL3, ICE1, LRCOL1, MEPCE, HSPB1, ZNF66, RAD23B, ID2, SPTSSB, IDH3A,
ZFX, FKBP10, FBN3, OPRM1, IGLV1-36, GABARAPL1, ABCA12, NFXL1, MECR, IL1RAP, ZNF319, MPND, SPNS1, RAB27A, SULT1C2, DMXL2, TMEM191B, C17orf75, FNDC3A, PARP11, RBM38, YWHAQ, ZNF787, CLPX, CHRNA5,
DNAH9, PURA, FBXO9, FEM1A, ZNF324B, CD63, EEIG2, CELF2, UBE2L6, MMP23B, TMEM78, BHLHE40, FMR1, GRK6, TLCD4, PSMD4, HOXB1, MTX3, PTPRF, IGLV6-57, FBXO3, PLCXD1, CD302, DHFR, PMPCB,
DCPH1, ABCA7, MXD1, AGBL5, EEF1G, APBB1, PLB1, ZBTB39, FGF1, TMEM121, ETV6, YIPF4, COX19, IGHV3-48, ENTPD5, SGTA, EPN1, ADRA2B, CD7, BTBD16, FGD4, PKD2, ZSCAN32, LAMTOR2, CCNO,
NPEPPS, CENPI, SLC27A1, COL13A1, HNRNPC, PLPP7, NSMCE1, RUNX1, NAPB, ZNF487, HCFC1, PHF1, TMEM151B, ALG12, PTGIS, PVALEF, TCTN3, TNIK, PMS1, RAB40C, RPL35A, TRAF1, LMBR1, IGKV3-20, HSPA2,
MMP15, IL17RD, SIX5, DENND6A, URI1, PITPNM1, PIANP, ZNF521, SLC35D4, COMP, AKAP17A, PLCB1, RUNX3, DNAAF19, TNPO1, PTGS1, SLC38A12, EEIG1, NPC1L1, IFTAP, PINLYP, RBM15B, NDUFV1, FNBP1, NDUFA9,
SLC43A2, LMNB2, CYGB, DYNLT1, GALNTL6, MAGI1, NPL, ADCY4, LZTS2, UNC5B, ZMYND12, PRKCSH, PAX7, TMEM117, DYNC2I2, NEURL3, CHRDL1, BAIAP2L1, ZBTB18, SPAG5, ZC3H6, ESAM, ADAD1, PAX9, DNAJC19,
GCA, DUSP19, C21orf91, GEMIN7, PRKRIP1, GGA3, INSM1, AGO3, GPBAR1, MCM2, ITK, STOX1, ZNF611, N4BP2, POLDIP2, SH3GL3, TMC1, UNC119B, RPS28, ULK1, ARPP21, FKBP5, SNU13, C10orf53, HIRA,
TBCD, LRRC37B, SENP1, FBXL5, SIDT2, TRA2A, HMOX2, MTMR4, DNTTIP1, NUP88, TOMM40L, KARS1, SETMAR, UBE2N, ZZEF1, ZEB1, ADGRF3, CAPRIN1, PDCD2, CMTR1, SCAPER, MCM3AP, SLC6A8, DCTN6, CCNB3,
ILDR2, TMOD1, RTL10, CIMIP2C, ANKS3, CCDC186, MAJIN, URGCP, RTN4IP1, ABCD1, BCS1L, ABCC3, RUNDC3B, KCNH7, GUSB, RELL2, VSTM2L, BLOC1S1, ZNF576, MFAP1, PCMTD2, TAMM41, BFSP2, DCTN2, AMN1,
DPP8, MRPS26, LTF, DMAC2, ARHGEF18, EGFL7, OGFRL1, RTL8A, ATP2A2, TENT2, SCNN1D, IL6, SPCS2, LCP2, SMIM38, TMEM243, RGS3, FBRSL1, NT5C3A, CGN, CSPP1, CEBPE, MPC1, HEATR5B, PIGY,
NOC3L, TAGLN2, RUMY2, GOLM1, CORO2A, DNAJC5, RASA3, FAR1, CCDC34, PGGHG, SPOPL, ZNF829, STC2, DNHD1, MYB, CDC14A, C2orf72, ATF7IP2, QRFP, PPP6R3, KCNC1, TLCD5, RAB26, MRPL41, SLC39A4,
PDCL, TBC1D4, GSPT2, SPRED1, C20orf203, CIC, ZSCAN31, NAA16, ARTN, POC5, STAU2, HSPA1L, ITGA6, POC1B-GALNT4, FHOD1, ANO10, FIS1, MRPL19, RPRM, TSG101, RSPH14, OXCT1, SLC39A13, LRG1, TNS3,
ARPC1A, HAS3, NELFA, RANGAP1, DTL, POP5, BRD1, TACR2, SLC67A2, ST3GAL3, KCTD18, ABHD2, CEP295, MYT1, HTD2, C6orf47, ARL4A, AAK1, ASH2L, SMU1, QRICH2, SSU72, SIX4, PNMA8A, ABL2,
KBTBD8, SHCBP1L, PABPC4, ZNF830, VDR, RBM10, TMEM131, FAM78B, MRFAP1, ZNF253, KLF7, NKX2-1, CCDC61, GGT5, PCBD1, CLDN16, NDUFS3, SMIM10L2A, RICTOR, CCDC152, ZFP30, PLPP4, ETNK1, CHCT1, MDGA1,
HAPLN3, VCPKMT, ZC3H12D, SRRM3, ZNF621, PRPF4, STAP2, NLGN2, KRT8, ANKRD36C, SNUPN, ABCF3, FAM86C1P, OCIAD2, PODXL2, LSM12, EPB41L1, ERC2, YEATS4, TPST1, GARIN1B, PLSCR3, MYOC, CLIP2, DRC5,
SLC29A2, HMG20A, DEGS1, FGD6, TIPARP, POLK, NISCH, EIF3J, NFATC2, SLC38A10, CASTOR2, IDI1, GATAD2B, SMC4, PCNA, PLSCR1, LOC102724594, FAM185A, OCEL1, ARSG, RBM48, CYP4F2, UBE2S, PHACTR1, SPTSSA,
SLFN12L, FANCB, GRM4, PHF21B, ERLEC1, TRGV5, NSL1, PRSS42P, C6orf136, VMAC, SPACA3, ZFYVE1, PPARGC1B, TMEM245, H6PD, EEF1E1, MROH5, WFDC12, RIN1, FHL3, OSBPL6, GTF3C4, UNC45B, BRPF1, SLC26A10P,
ZNF724, SPIN2A, C9orf40, COX7B2, LDLR, SGPP1, RANBP1, CACNG2, TNFRSF12A, ARID2, ATP6V1F, FUNDC1, NNAT, POM121, ZNF232, TMEM229B, CNPY1, KANSL2, MACROD1, C1orf232, PLPP6, RAVER2, BCAR3, GPR68, MACF1,
SPAG17, RENBP, ADAMTS10, TCL1B, TBC1D17, KCTD17, SLC10A3, DLGAP3, OSCP1, NCAM1, BRAT1, CPLANE2, TCP10L, VPS25, SUN1, RCBTB2, FSTL5, IWS1, FBXO45, PRMT7, IFT80, LNPEP, GCNT3, TTC14, TULP3,
RAB33B, ANKRD63, MAP3K13, PFN3, MACROH2A1, TMEM116, CLASP1, COX7A2, PARN, PLXDC1, LRRC8D, LAMP2, HAGHL, NUP155, WDR47, TAF10, SMG1, GANC, MCM8, AIFM2, PKHD1L1, CTIF, ZNF414, JAKMIP2, ZNF219,
NR6A1, TK1, CFAP45, PGM2L1, PRTN3, FAM168B, ENDOV, SYT3, MEGF9, SEMA3B, NABP2, EPG5, WDR54, FAM3D, TRIO, CUL9, ECE1, CORO6, TMUB2, PLCL1, NUMB, VNN1, CEP15, CDHR2, HTR1E,
ZNF607, CD72, CFAP251, R3HCC1, GALE, TOM1, CFAP96, WIPF1, USP1, PPP4R3A, WDR36, KCNH4, HMBS, DEPDC1B, LUC7L, PHF24, USP22, NMRAL1, DDIAS, ACTA2, ATP1A3, RIPOR3, DACT3, SPAG4, CORO2B,
FTSJ3, ZFP69B, GPR35, FGFR1OP2, DTX3L, SPRY2, GRIP1, MRNIP, TMEM92, ZCCHC2, RAE1, RPUSD3, CHTF8, RSPH6A, THADA, CCHCR1, WWC3, IL16, RASL10B, TSPAN6, FAM43A, ARVCF, ZBTB5, ZNF831, UBE2R2,
TRIM28, BRIP1, INCENP, FMN1, ZMYM5, SLC41A3, BMP8B, PRSS50, RTL1, MBOAT1, C1QL2, PPP2R3A, NEDD4, ZSCAN10, PSPH, CFAP43, GPHRA, SH3BP5, DYRK1B, ZNF30, TMCO6, ASXL1, GEN1, UBE2O, PIK3CB,
CEP135, BORCS6, IRS1, AGPAT5, SLC38A5, FBXO33, SPRR1A, PUS7, SLC22A1, PDGFD, ZMIZ2, SHPK, SPC25, MRPL45, ME1, GNA12, TGFBR2, TRIM38, C17orf100, PUDP, ATP8A1, EP400P1, NEDD8, IGHMBP2, GDAP1,
KCNN3, MRPL15, ARFGAP3, UBE2D2, ZNF777, PMF1, ARIH2, RAF1, WIPI2, PHC2, ZRANB3, DUSP14, PTGES2, EAF1, BRD3, PITRM1, PABIR1, PNMA8C, FRMD3, TENT5A, FGL1, DPYD, VPS4A, B3GAT1, TMEM14C,
ELN, TGFA, RAB18, HOXB6, BUB3, SCNN1A, KIFC2, RTKN2, CMC2, CCDC106, CUTA, GCH1, SACK1A, CWC22, TRIM68, THBS4, LRRC74B, RNF10, ANK2, PIP4P1, SCD5, C1orf122, CYP1B1, CHKB, FST,
RAMAC, CYP1A2, ADAM30, ANKRD1, ARFIP2, SPIDR, ALG1, PLEKHG5, CEP78, CDC42EP4, ARL17A, INTS10, TRIB2, TXNIP, DDX54, TMED7, TPD52L1, SOAT2, ADGRL3, ALDH5A1, BCAT2, CPSF2, VGLL2, SCUBE1, QSOX2,
BRIX1, RNPS1, MACROD2, PCNX4, KCNT1, SKI, SYPL1, ZNF764, CROT, POGLUT1, TRAJ49, PDCD10, CFAP73, CCT5, GDAP1L1, CALCA, G2E3, SLC60A2, KNTC1, SPEM2, IL9, CHRNE, MOB3B, COMMD4, GADD45GIP1,
TMEM144, STK4, CRELD2, RIMKLB, PPP1R15B, SLC6A19, DRG2, ZDHHC19, ADAMTS17, TM4SF1, BEX4, ZNF229, NIF3L1, RPP38, SPTAN1, SERPINA10, RNF138, SERPING1, ZNF627, MROH8, MELK, ANKRD23, CHRM2, TSHZ1, CXCL6,
FZR1, RAPGEF5, LIN9, POU2F3, FBXO46, RPRML, EXOSC8, IDH1, KRTAP2-4, ARHGEF19, ENTPD1, MRE11, LMO2, KCTD8, RGS22, GOLGA6L2, ERCC6L2, SLC41A1, ZNF585A, NR3C2, CGNL1, CILK1, LRRC32, BROX, NUDT11,
DCLK2, CHMP7, APIP, NXPH3, ADM2, ZNF609, TTK, TIMM23B, TPGS2, GAR1, CAV2, ARHGAP26, ZNF408, RNF19B, SLK, RIC1, SFXN2, SDCBP, TRBV20-1, HBQ1, PTPRH, EPX, TCAP, ACO1, PTPRU,
CNDP2, GPLD1, STK11, DOCK5, SNX33, TFAM, DOCK4, AADACL4, DDHD2, GTPBP1, PRPF3, MOCOS, MYNN, TBPL2, OR6V1, VCF1, ATP6V1A, KCTD7, ARL8A, ZNF75D, TOM1L1, DNAH1, FBXL8, USF2, CHML,
FBXW7, NLRP3, NRN1L, RAB5IF, ZNF446, THTPA, ATXN7L3, APOL6, HEMK1, GPR148, PPARA, CISH, SLMAP, TIGD2, DHDH, ATOH1, RAB6B, TMEM141, ZDHHC23, FERMT3, LCE1A, ADRB1, ZFP1, MARCHF10, IRS2,
ATL2, RMC1, MRPL30, EXOC3, SNX16, FGF16, SLC25A43, INHBA, ZNF280C, PI4KB, CRACD, CDH6, YOD1, ARL6, FAS, DNAJB9, MEGF11, GPR155, MYBL2, TEX10, PIERCE1, SLC48A1, DVL1, CRTC2, POMK,
BEX1, GNL1, RHCE, YTHDF1, SMARCA4, ARMCX1, TRAV13-2, WDR11, ZGRF1, CEPT1, RPL19, ARL3, NUDT17, NAV1, PTGDS, PKN2, RPH3A, FAM131B, RPP25L, ZBTB4, CERCAM, CYP17A1, SNAI3, ZNF70, XRCC2,
MZT2B, APOBEC3D, DAP, CHDH, TM6SF1, SKIDA1, ZBTB34, OR51S1, INO80E, ALDH1L2, TMEM239, DOLPP1, HS1BP3, LMTK3, TSGA10, INPP5F, SGO2, DOK1, KRT3, PTPN23, ARHGEF28, BBLN, ADGRG6, USP8, ST20,
ALKAL2, R3HDM2, ENOPH1, NRBP1, FAM81A, UTP11, DYDC2, SCD, SAR1A, TLK2, TMEM50A, ALKBH5, MIPOL1, ESPNL, UNC50, ELK4, FOS, ACVRL1, RNF166, TMEM161B, MYBPHL, ACOXL, SRSF5, ARMCX4, WDR41,
NFKB2, NWD2, RXRB, FGFR4, TRA2B, CLU, FAM131A, GALNT1, GNAT3, SLC4A1AP, IGHV7-81, ERLN, HECW1, ZNF114, BLZF1, ZNF285, EEF1AKMT4-ECE2, SPNS2, GSTM4, GPR61, NCOA6, GRTP1, PUS10, NLGN3, STOML2,
CFAP74, WDR4, ARL14EP, NPM3, TATDN1, SEZ6, TRIM36, EBF4, ADPRM, USP47, ADM, PTP4A3, ATIC, LRRFIP2, DIO2, ZNF48, FERRY3, ILKAP, DOK5, SULT2B1, ARMC9, HPGD, ZNF671, DTYMK, COG1,
HRH2, RASGRP4, NR4A2, NPRL2, MCIDAS, GPR21, ACSF2, USO1, IFI30, GCN1, SYT8, CDH24, AMFR, PREPL, TEX12, GLB1L, HNRNPL, SPOCK1, LPXN, MOGAT1, EXOC7, KCNK9, KIF9, ATP9B, DHX36,
DISC1, SMIM19, ZNF592, ZMYND8, KRI1, VSNL1, TRAV3, DYNC1I2, LYAR, ST6GALNAC1, XKR9, PDCD11, ZNF765, ZKSCAN3, GRK4, MAPK12, USP4, ERP29, EIF4B, TJAP1, DPF2, RB1CC1, CLUL1, PIGT, SFTPA2,
SLC17A2, MCM9, ATN1, SFXN3, LANCL1, BTF3L4, RDH14, STRA6, SHLD2, LAMC2, PIGX, SULF2, FHL1, CHI3L2, WDR24, RANBP6, TUT7, COIL, ARL6IP5, KLK14, TM4SF19, TMEM182, PPFIA1, NAALADL1, VILL,
PLEKHB1, PDE6B, ALG3, MED13L, LRP11, PACSIN1, TLE7, YWHAG, TRAF5, PTPN3, DCLRE1B, DCAF13, SIGLEC6, TRAPPC9, SLC31A2, GLS2, PTPRE, KPNA3, AJAP1, SUGCT, TEX56P, BTD, STX5, EZH2, RAPH1,
HK2, GPR137B, PARD3, DGAT1, ATP1B2, DAB1, ICE2, MRPS34, MGAT4D, TYW3, FAM3A, MN1, RPP30, KCNQ4, FAM3C, ADD2, HAUS4, CCDC110, ARB2A, AK5, DDX50, ENTREP3, POMC, METRN, ATP13A3,
BGLAP, SCGN, ATP5IF1, LIMK2, TM2D2, RAD9B, LYNX1, NR2E1, CDK19, REEP3, PICALM, CAMK2G, MAD1L1, C2orf68, DDX51, TAF7L, MMS19, NAPA, SEC22B, ERVW-1, BOP1, IGLV1-47, OSCAR, ZKSCAN8, KLHL22,
ARL16, HS3ST2, CIDEA, DPP3, LIMS1, MYC, LGMN, ADD1, EBAG9, PHF21A, IGLV4-3, RPL32, PPM1D, EIF4E3, PGD, YWHAH, NEK5, ABR, BLOC1S6, TMEM120A, LGR6, NFIL3, ANKRD20A3P, LDHA, UHMK1,
AZI2, C1QA, ATP6V1G3, ROR2, NR2C1, NAA15, NETO2, BRI3, IPO11, TEX2, C17orf58, L3MBTL3, TTLL12, AAGAB, PRDM1, KIF3C, PPP2R3B, ZNF341, FAM177A1, CALB1, JMY, PTHLH, EBP, GNL3, KIFC3,
FOXP3, IRF6, ABHD1, PDGFRA, ATPSCKMT, PHC3, FAM110A, GPC2, USP37, SYN1, SDCBP2, TMEM250, MROH2A, IGFBP6, TLN2, RBM12, WHAMM, TIGD1, CHEK1, SEC63, ZAR1L, WDR44, RPL13, FCHO1, NIBAN3,
CCDC78, KLHL11, SGCZ, STRAP, CREBL2, IKZF4, ME2, HIF1AN, RBFA, MFGE8, HTATSF1, MSRB2, SSBP3, CYP3A7, RNF150, SEC62, MCOLN3, LRRC56, TRAPPC1, YIPF1, MAZ, METRNL, SNX27, TCAF1, EIF3D,
MPV17, ARRDC4, ZBED6, SELENBP1, JPH1, PUM3, LAGE3, CLK3, SASS6, VIM, MED23, PLA2G6, NANOS3, CENPT, TCF7, ZNF20, DISP2, MOAP1, ETNK2, GNG3, FAM114A2, MYLK2, GSTM3, AGAP6, HAX1,
MACC1, SART3, ARHGAP4, SPTY2D1, WNT7B, TPCN2, PHPT1, GSTO1, NICN1, GCSH, BPTF, GABRA4, ZSCAN9, LZTR1, ATP5F1C, PTK2B, SVIP, C5orf63, SYNPR, PLXNB3, REV1, ENAM, DCLRE1A, FAM216A, MEGF6,
ABI2, NADK, PLEKHA7, ZNF443, CHAMP1, ZNF548, TELO2, DNAL1, TMEM260, POLE2, HNRNPUL1, NSMCE2, ACP1, ADGRE1, SGK1, RHOD, SPEG, BCL11A, CCL27, ACSS2, ANKZF1, PRR5-ARHGAP8, PLEKHG6, CHCHD5, GAL,
TRIM14, ABCC10, STIP1, INSC, CHTF18, TGFBR1, ACYP1, VMA22, FBXO43, TUBB2B, IGBP1, TGFB1, ERI1, CLDN12, ZSCAN2, TBKBP1, SDHAF2, SRF, KCNH1, MED10, U2AF1L4, TFAP2C, PAK2, MS4A1, FBXL6,
VWA5B2, CEP63, GNPDA2, H2AC4, TTLL4, MYO19, LRP5, C1orf56, DCTN4, PLBD1, SERPINB1, IAPP, TNFRSF25, TGS1, DCAF4, SF3B3, SPOCD1, UBE2M, NMUR1, H1-10, DACH1, CPLX2, QDPR, CCNB1, CARMIL2,
LZIC, THOC3, SPATA24, NUMA1, RAB3C, RAC3, EFNA2, CAP1, PAX6, ARPC4-TTLL3, PLA2G12A, LONRF3, PEBP4, EZH1, PCOLCE, FAM241B, HECTD3, VPS13B, MGRN1, CALML4, PLCH1, RND2, KCNN4, TNFRSF14, STAC,
BLMH, SHMT2, SSR4, ZNF69, DARS1, NT5C, VPS37D, SEC14L5, TXNDC2, OBI1, TMEM47, MRPS22, BBC3, TAF1A, MALL, GTF2H1, RAB1A, MBD3L1, CDK14, CFAP70, JAK1, TBC1D2, ST3GAL1, RPS27A, PSEN1,
RRM2B, TMED9, ACTN3, TNFRSF8, PRDM13, PRSS16, LRPAP1, PGGT1B, METTL6, GNL2, CT62, FAM117B, RPEL1, GNE, TMEM17, BNIP2, CLDN7, ABCC11, CSRNP2, SNTN, WDTC1, CYB561A3, BMP2K, DSN1, WFIKKN2,
SORCS3, TNFSF9, IFNA1, FBXW11, PARP9, ZNF568, PRSS21, CDK5R1, LRRIQ3, CCSAP, VPS26B, RNF223, BET1L, RBM23, GCLM, PRKG1, SEC24D, TMEM150B, BPGM, MRPL40, POU2F2, CAB39L, NCOR1, LRRC47, NDUFAF4,
DUSP16, ATP5MK, PRPS1, OTUD3, GRID1, ADH1B, GLTP, VIRMA, NIPSNAP2, SENP2, DPYSL4, MTO1, GGNBP2, PRKAG1, ANKHD1-EIF4EBP3, MIGA2, ZC3H7A, ELOVL2, PARP3, CLSTN1, CCDC91, POM121C, SH3BP5L, DDX10, DTWD2,
TCF3, TXNDC9, MYL6, LACTB, SLC75A1, GMPR2, GALNT6, DSCC1, PFKFB2, YPEL4, PEX14, FAM90A1, DOCK9, DOCK8, CARD8, DLX6, ZNF146, TPRA1, SH3GLB1, FER1L5, DHX15, PCBP1, MMRN1, FOXJ2, CELA2B,
ZNF217, TBC1D12, PANX1, SLC8A2, PVALB, MRPL1, ZNF624, MFSD11, IRAK1, TRBJ2-7, PPP1R13B, ESRRG, IRAG2, LTBP1, ARSK, LIPG, KDM5B, SKP1, ELF4, MPHOSPH6, RUNX1T1, TMTC3, RGS9, PPIG, SRR,
TBC1D10C, TCOF1, NPFF, RAB13, CA11, GSTM2, PRPSAP2, SYT14, PSMD12, ELAPOR2, MAPK6, TRGV1, GATA2, CZIB, H2AJ, NLK, ZHX3, NEUROG2, OPN4, HSF2BP, RPS6KA5, MCUB, KRTAP5-10, CIB2, NEURL1,
NUBP2, CRLS1, STK38L, MED1, PCLAF, VPS50, SZT2, MYO5B, SNAI1, VPS35L, ZNF527, ACBD6, MTX2, GLA, BTN2A2, DMRTA1, PPFIBP1, PNCK, SIVA1, MICOS10, PPP2R2A, SCAND3, EDEM3, SOBP, CFAP119,
ARF6, GPATCH4, TMEM268, RPL10L, SEPTIN5, WNT5B, RP2, SERPINF2, COPG2, ATG14, LHPP, ZDHHC15, CHST10, DCC, JUP, BORCS7-ASMT, PPEF1, TMEM176A, KNSTRN, XPO4, FBL, SLCO4C1, AKIRIN1, SLC47A1, MPP1,
PLAA, UBXN11, ZNF490, L3MBTL1, CIAO2A, ZNF652, ZFAND3, GPR50, TTC9B, AMPD2, FIGNL1, WDR90, MIER3, SAMD4B, CADM3, STX2, SLC7A6OS, EXOC5, S100Z, VIPR1, UGT8, KLLN, PARP16, POLR3GL, IL12B,
HELB, ZNF382, TYW2, MB, CCDC40, PSMD2, ANKRD46, SLC35F5, ZNF814, RMND5B, KMT2C, SPTBN2, RASAL1, DCUN1D3, CLIC4, USP34, ACVR1B, RPGR, LTBR, CEP350, USPL1, KCNJ2, PRSS27, STAB1, SNRPB2,
DCSTAMP, UBL4A, UMOD, ZNF3, PLA2G2C, RNF180, SLCO2B1, SLCO1C1, EIF3M, YWHAZ, TTC39C, INHBB, MEF2A, NDE1, PTPMT1, ATP6V1G2-DDX39B, ZC3H11D, DNAJC24, ABCC12, CD55, NCBP3, BLOC1S5, ANXA2R, RNF182, PRAM1,
SIX1, FBXO8, PPP1R13L, OLFML2B, ANXA5, RFWD3, TNK2, DDIT4, GSE1, CACNA2D4, MRPL48, TEP1, MTERF2, MOV10, ATP10A, SAP30, ZNF747, LINC02881, ARMCX5, OAZ1, TSLIG3B, GAPVD1, ANKRD13D, ZNF83, RPL5,
NRP1, COQ10A, NFKBIB, NEFL, ZNF837, TOMM70, PITPNC1, KCNIP2, LMF2, RSU1, TNNC1, LARP7, KLRK1, TENT5C, RBM5, SAMD3, GPRC5A, CDR2, COX7B, PIGB, DNAJA2, PCF11, SNED1, DHX16, UBA7,
EPRS1, HIC1, PPP1R2, SLC18A3, LSM4, PEAR1, SETD6, LEMD2, EPHB2, IER5, TMF1, ERLIN1, BLOC1S3, SLC35D1, USP45, ARHGEF2, SETD3, HIBCH, ZNF732, ECH1, HSPB2, AGAP1, TYRO3, PGK1, GK,
PUS7L, HOXA13, KDM3B, VBP1, GRIFIN, PIPOX, UNG, HEXA, GEMIN4, SH3BGRL2, VPS41, HRK, SLC35G1, SFTA2, EGFL8, GAPDHS, SIRT7, PLAGL1, NKX2-3, ZSCAN26, LRRC34, DGCR2, ALDH1A2, NPW, IFFO1,
DNAJC25, CDCA2, ECD, PNPLA1, SYNGAP1, TBC1D15, ARF5, NT5DC3, CDH1, DDX23, MON1B, THSD8, TMOD3, ZFP42, IRX5, EPHA7, PSME3, TCEANC2, ACOT13, AKTIP, VRK1, BSCL2, ROCK1, JHY, ABCD3,
ZNHIT3, PRDM4, EEF2KMT, SLC44A2, DNAI1, EIF4H, RGP1, BEX2, BMERB1, PFN1, BNIP3, MRPL36, ENC1, MRPS18C, TRIB3, CDC42EP3, GPR107, ABL1, MYO9A, PRUNE2, MLEC, SEMA3G, SIRT5, CFAP95, KDM4B,
TMED3, PLCG1, CUL3, DGAT2, ABCB7, JUND, CFAP54, F11R, EDC3, RBM42, CWF19L1, NOL6, GLYATL2, MYCBPAP, ATF2, DTX3, MRPS15, DYNLT4, LRAT, GPR157, FAM107B, ARFGEF1, SYCE2, MRPL18, MCMBP,
YIF1A, MOSPD1, XYLB, CYB5R5, KMT2A, M6PR, ING1, DFFA, POFUT1, LRRC14, PIM3, RIPPLY3, SLX4, TBC1D24, RNF113A, CASP8, CANX, ITPR1, BTBD19, ECHDC1, GAA, PIK3R1, DNAJB12, DGKI, TTC39B,
TMEM168, CNOT11, RPL29, KXD1, SNRPE, PRSS22, ABLIM2, GNAL, POLR1D, DNPEP, USP19, BCL2, ZNF623, GPBP1, EIF5, ZSCAN30, AMIGO2, TRPA1, SVOP, LCA5L, NIPSNAP3A, ACACB, HIBADH, LCN12, VOPP1,
GDA, ZBTB35, TNNT1, STXBP1, AGPAT4, TRIM33, ARHGEF12, COLEC11, LYSET, TAF4, C19orf25, UGGT2, EPS15L1, PBRM1, MTMR14, CPSF4, POU5F1, TAS2R14, ERICH3, VANGL2, PRSS23, ZNF444, PCYOX1L, ZNF431, VPS26A,
SRGAP3, ANAPC15, OPA3, RPTOR, APOBEC3C, ATP1B3, STK32A, LTV1, DDX3X, ZPR1, ARL1, SPTLC1, HUS1, BAG3, LSM14B, CLDND1, FZD3, LPCAT4, PIBF1, PARP8, B3GALT4, ERC1, PRKCD, PIK3R4, DAB2IP,
KAT8, HOXC13, KIF18A, TRRAP, DCAF7, CEBPB, AKT1S1, AIP, RPL38, DRG1, MTERF3, SAXO1, IFRD1, CHRNA1, GOLGA7, CIT, MEX3D, RPL17, VPS11, GPC5, CNRIP1, TOMM40, SEC61A1, COL12A1, PLCD3,
RIMOC1, GNAI2, NT5DC2, HSBP1L1, SYS1-DBNDD2, FN3K, EDA, NKTR, COX4I1, TAOK3, CDC42BPB, ZNF552, CAMLG, MTFMT, CIMIP6, TUBA1C, MPC2, LRRC8B, ZSWIM1, RPS6KA2, KLRG1, IMP3, FAM53B, KCNQ1, SLC25A47,
ADH1C, ARHGEF9, SSTR3, P4HA2, JAML, ULBP1, GTPBP2, PHF6, PRCC, HADH, MT1F, PRDX1, SLC1A4, SLC22A8, C14orf39, S100A10, ZC3HC1, IREB2, SEMA4D, ATOH8, OGT, ALDH3B1, GPRC5B, XTBD1, CHRNB1,
DENND3, OTUD5, LRP1, EPHA2, GP6, SV2B, FLYWCH2, LGALS12, GADD45A, EIF4EBP1, ARL5A, SIN3B, ADIRF, TLE6, PROZ, DENND1A, GRIN2A, PMS2, TRNAU1AP, COMMD1, RYR2, PDK1, LAP3, ZBED3, RAB14,
NHERF2, FAM174A, ERN2, SRP19, ACLY, KRT7, TEAD3, C6orf58, PPP1R14B, NUDT19, MAP3K11, MUC1, PCDH17, ERO1A, TPK1, POLR3C, GATC, ENTREP1, ISOC2, KBTBD12, NKX1-2, RPS20, SH2D6, STN1, SULT4A1,
TRGV4, TPBGL, SMTN, TWF2, TTC17, SURF6, GPX7, MTCL3, CHRM1, C1orf198, RAB37, UQCR10, ODR4, SAR1B, VGLL4, MRPL16, TNFSF4, ERMP1, BCL9, NR5A1, FAM180A, ZNF274, PCSK6, TMEM95, DLG3,
CLPP, VSIG2, OSBP2, ATG13, MPHOSPH9, POFUT4, ZNF276, MRPL53, MYLIP, FAM168A, MIDEAS, LRGUK, MEIS1, ZIC4, NUGGC, CDK6, BICC1, SCLT1, HYAL3, POLL, BEX3, AOC3, TSTD2, TBC1D32, EHD4,
RBM17, XRN2, SNRPA1, DDX42, RMND5A, FBXL16, MMP1, TUBA8, GSKIP, NPY2R, ZIC2, BST2, TAP2, KRT10-AS1, PRRC2C, ANKS1A, REEP4, WDR5B, NYAP1, ATOX1, TUBB, METTL9, COPB2, FCMR, TMEM129,
NOL4L, LRRC75A, AMER1, RAB11FIP4, NAGK, RPS6KA1, ATF4, NPEPL1, MYL3, MTFR1, RGS9BP, PIKFYVE, DNAL4, ZDHHC9, ETFDH, STIL, TAF15, PTEN, GDI2, NCOA3, LIAT1, AKAP8, EPHA10, EPS8, DCAF6,
TIFA, SRM, IARS2, CDK2, ZDHHC17, PPTC7, NKIRAS2, TIMM21, LIN37, GBF1, IRF2BP2, DCUN1D1, EIF5A2, PEX11A, EPN2, FAM114A1, FDX2, NXNL2, BEND5, FXYD3, CBFB, ANXA2, PCYT2, TMPRSS11D, PCSK1,
CYREN, PSMG2, KIAA0040, DIDO1, PCBD2, PHLPP1, KLHL36, AFF2, CROCC2, ANKRD42, ATP6AP2, FBXL20, GTF2A2, CCDC90B, CEBPG, SYBU, SUGT1, RHCG, TBC1D16, TAPBPL, ECT2, NOTO, EPB41L5, UBQLN2, RHEBL1,
RAB2A, HAUS7, TSC22D2, SAE1, ZNF337, SMCR8, VAV3, SPACA6, GALNT14, EXD2, NHLRC2, VAT1, WDR73, CYP4B1, H2AC6, PEG3, POLR2A, ECHDC2, CLOCK, C1RL, EMILIN2, PTPN14, NPHP1, TTLL11, IFT25,
ACP3, ZNF736, DAZAP2, CUL4A, ZNF696, BSG, NSFL1C, PSMB9, TMTC2, TNFRSF21, SIM2, MYH10, GGCT, RNMT, EED, RBFOX3, EHBP1L1, ZNF546, SKA2, CDKL3, CAVIN1, EARS2, TMEM184B, ROCK2, MRPS33,
CDH26, TMEM267, TESK1, SAXO5, HTATIP2, TGFB3, SPACA9, TRMT10B, CYB5R3, FLYWCH1, UBTD1, TVP23A, CHST14, C8orf58, CHKB-CPT1B, TAFA3, SAFB2, PPM1G, UCHL1, CTTNBP2, SUGP2, WWC1, NECAB2, FGF5, OSGEPL1,
RAET1E, GLRB, EXOC8, CHN2, LENG1, SMPD3, CASKIN2, SRSF4, RUBCN, SPO11, MAPKAPK2, TCN1, SRPK2, CARMIL1, MAP9, SPI1, STX12, ADAM11, TTC5, ZNF214, MAP4K2, RPL26, ATG9B, PMAIP1, JAK3,
PLPPR1, LBH, YBEY, NT5DC4, LRSAM1, TGDS, TCERG1L, RAB42, STX6, CC2D1A, INPP5K, TRAPPC4, ZNF451, RNF170, DHRS4L2, CPNE5, PIGV, CEP128, ESRRA, CLTA, NTSR1, OSBPL9, FCSK, GAB3, CASKIN1,
ZNF763, PROC, DDC, PRIM1, DDX46, C2orf81, CHTOP, SH3BP4, METTL25B, WDR49, ERAP1, EEF1AKMT4, GGACT, NKX6-3, IQGAP1, GALK2, RNFT2, PDE6D, ARID3B, BORCS5, TADA3, SLFN5, TEX44, PEX16, CASP2,
CLCN2, PRSS12, ZNF322, SYNRG, C3orf70, MS4A5, UBE2D1, SPRED3, SUZ12, TRAPPC6B, IST1, IFT140, JAKMIP3, ODF2, MED19, PRELID3B, MASP2, IGLV4-69, RNF212, MKLN1, ZNF655, IPPK, MRPS14, RCSD1, GPC6,
CD22, SEMA3C, RNF20, LYRM1, PABPN1, FMO5, SOX5, MTHFD2, AREL1, CACNA1D, ALG6, GPD1L, PSMD11, SSR1, ZKSCAN4, GALM, PIAS2, FIG4, PDZK1IP1, MAF1, WDR35, SAMD8, AIF1L, GPR108, ALAD,
CDS2, RFFL, TK2, TBC1D2B, CRIM1, FAM204A, GFM2, ABT1, ASB2, SQSTM1, TMEM183A, ATG4A, KDSR, TIMP3, FDX1, CCT8, SLC25A48, METTL22, CORO1B, RELL1, IRF7, EWSR1, TTC22, ARL5B, IGFBP2,
STKLD1, PNISR, NFAT5, RAB11B, TIA1, SINHCAF, ANO1, MPDU1, HNF4A, PSMD8, HERC3, NMNAT3, TIPE2, AKAP11, COG6, ZNF775, ARMCX3, BCAS2, NDUFA8, ZBTB38, RBM14, ECT2L, SYT12, POLR3B, NRSN2,
CNP, ZNF575, PPM1F, SSRP1, PPP1R12B, STX8, MUL1, SMG6, TRPC4AP, PCGF3, CBLB, GPHRB, DOCK11, CATSPER1, CENPW, LAMTOR5, DSCR4, ARHGEF7, RYBP, ZNF354B, VCL, CPPED1, TSC1, NUP188, IL4I1,
TCP11, TUBGCP5, ANKMY1, MTSS2, AURKB, PSMC1, EZHIP, TCF15, ADRA1D, RPS13, ZNF304, ZNF425, DNAJC5B, GET3, CCDC6, SCHIP1, RIC8B, BAG2, AHDC1, TRAPPC12, CACNG5, FITM1, VPS13A, CABP1, STX4,
XBP1, ZMYM4, TCIRG1, PI4KA, PIK3CA, TMEM39B, PDZRN3, DRC9, PDZD9, PPARG, ARHGAP11B, ZAR1, ZMYND19, ZNF25, RTN4RL2, MND1, CSF1R, DSCR8, PDE1B, SH3YL1, CWC27, NUCB1, BRAF, SLC35E2A, WDR31,
KYAT3, CDC123, CERS5, TKT, ADORA3, TRIM55, FOXP4, GAS1, RECQL5, NDUFA5, CDCA7, CNIH1, SEMA6C, ENO4, HPCA, ZNF713, MDH1, UAP1L1, TMSB4X, NAGA, AIG1, COA4, TTC31, SLC37A2, NHS,
FXYD4, IRAK3, GULP1, CRELD1, SCYGR4, HMGCLL1, KMT5A, PAXBP1, PLCXD2, MROH1, HNRNPA3, DICER1, CYFIP2, ADIPOR2, HIP1R, GKAP1, RNPEPL1, CBS, H2AC7, PXMP2, HINFP, CAMSAP1, GHRHR, RCN2, MVP,
ZC3H3, COQ4, ZBTB40, SPIN2B, ASAH2B, HBP1, TGFBRAP1, DMRT3, XRCC1, ZKSCAN2, CCZ1B, ZNF846, ZER1, ROR1, LHX3, ZSCAN20, ELL2, MRPL28, EFNA3, CFAP58, TGFB1I1, CBARP, NUP153, NECAB3, SLAIN2,
GAS2L1, EDEM2, GXYLT1, MARK3, S100A14, SIRT4, ABI1, NMNAT2, ZNF771, AZGP1, NCAPH2, YIF1B, LAMA3, POLR2D, C2CD4A, BIN1, DUSP4, COASY, SCYL2, KIF11, CEP57L1, HDHD5, ALDH1B1, POLE3, USP24,
TENM4, TMCC2, POGK, CCR10, SLC2A8, ZNF707, KRABD2, CEP170B, ZNF770, DHX58, NKRF, SH2D5, CEP20, SATB2, DPY19L4, IL6ST, CACNG8, ZNF514, P3H4, LELP1, TTF1, EMC6, H2AC18, OGG1, ZNF844,
LRPPRC, PPT2, GAS2L2, PIP4K2A, MECP2, DFFB, SALL4, SELENOP, CCNG2, TACO1, LRCH1, LAMC1, ABCB6, CDK20, USF1, PPA2, CEP120, GPR173, ACBD7, IGHJ2, KLHL6, KCNIP3, ANOS1, APMAP, MITD1,
BTBD7, ANKIB1, DHX34, HSPA12A, ZNF77, MPDZ, IKZF5, ST3GAL5, CD58, IL10RA, ARHGAP18, SLC25A27, CNTROB, ACAT1, SNURF, ZNF649, SPRY1, PSMC3, MBD5, GPR132, CBX3, MOXD1, C12orf43, SLC26A6, RAP1GAP2,
GSTP1, AK4, PTMS, ING5, ELOF1, ATE1, OAS3, HEATR3, DCAKD, HOMEZ, PLBD2, ADARB1, TRAF6, NDFIP2, RBM26, MLNR, LRRC46, STAMBPL1, WDR86, PELI1, TRPS1, ZNF799, RASAL2, MICU3, URB2,
DIXDC1, PPP1R3G, UTS2R, CHD3, TMEM238, LIG3, RUNDC3A, HAUS2, BANP, ZNF516, FAM222B, SETDB2, RECQL4, MAP3K7CL, PRRT2, SOWAHA, SCYGR1, RGS20, TNNI3K, SGK2, COL27A1, AK1, PSMC2, ZNF638, KLK4,
ZBTB24, ZNF714, CETN2, NFYA, SLC5A3, PLXND1, HSD17B2, TRPM8, HRAS, NADSYN1, FLRT2, FAM76B, NOMO2, CALHM1, ANKRD13C-DT, DRC1, SERPINF1, RBL2, DDX21, RAB31, TENT4A, ACTN1, DUSP8, DCTPP1, ZNF429,
KIF20B, FOXM1, NEIL2, ZFP14, BCL3, C20orf204, BAHD1, MIS18BP1, FAM89A, OAT, SSTR1, KLC3, MTFR1L, BAIAP2L2, CTU2, IFT43, NEU4, PFDN4, KHDC1, KCNH6, FYN, SLC2A2, LPAR5, NANOS1, DMTN,
NT5M, CTSL, ZNF75A, NDST2, RNF135
